SALL4 (spalt like transcription factor 4)
Homo sapiens, ChEA3, Enrichr query co-occurrence library

Content: the 300 genes that most often appear with the factor in gene lists submitted for enrichment analysis

Co-occurring genes (298):
AURKB SOX2 LIN28A NCOA3 TRIM71 POU5F1 LRIG1 KLF4 CHEK2 DNMT3B JARID2 EGR1 HOOK2 SALL1 COL1A1 IGF2BP1 MYCN CENPF FZR1 DDR2 PTP4A3 FOS MYBL2 PXDN LEF1
GATA3 HELLS EPCAM HOOK1 CXXC1 TXNIP FGFR1 TOP2A FGFR2 VCAN ALPL BHLHE40 GJA1 KIT CELSR1 ZIC3 SEMA6A CCND1 RRM2 GDF15 IGFBP2 EZH2 NANOG TET1 EPHA4
TFPI SFRP2 MYB BMP7 GLDC FN1 ECT2 LIN28B CYP1B1 LAMA1 DLEC1 IGFBP3 SULF2 SERPINB8 COL5A1 MYC OTX2 CHD6 CDH15 ENC1 PODXL ZIC2 FZD7 APOE TCF7L1
GPC4 DDIT4 SGK1 CNTNAP2 TGFBI SOX13 VSIG2 NR5A2 SLC2A3 PLK1 LMNB1 IGF2BP3 ID1 ZFP42 CCN1 NR6A1 KIF2C AURKA EFEMP1 CDK1 KRT8 SLC2A1 CDCA7 TINAGL1 DUSP6
BMP2 SOX9 TFAP2C CCN2 CGNL1 SOCS2 CHD7 FZD9 TUBB2B CXCR4 SULF1 TPX2 ESRP1 WNT5A PREX1 L1TD1 CCNB1 ELF3 UBE2C SFRP1 ID3 MKI67 SHISA2 PDGFRA BIRC5
CECR2 HMGA2 TGFB2 IFITM1 LAMC2 PARP1 MEIS2 CRABP1 COL5A2 LGALS12 GLI2 DTL CDK6 EPAS1 KIF5C UNC5B CDKN1A AKAP12 SOX11 PTGS2 MCM3 BMP4 KIF26B TBX3 PTCH1
TNNT1 STC2 MAFB MCM7 ADM TNC GREB1 TGIF1 CCNA2 CXCL12 DKK1 ASPM BUB1 ID2 MECOM DPYSL2 RUNX1 PMAIP1 PBX1 HMGA1 TESC GATD3 SPRY4 NELL2 ASS1
PSAT1 KIF11 ATP9A TPM1 TNS3 CDH2 RCOR2 CADM1 MPPED2 THBS1 CXCL10 COL4A1 CDC6 ETV4 KLF5 KRT18 HMGB2 RBPMS2 KDR PMEPA1 VIM PKN1 ZFHX3 DPPA4 LONP1
CKB SLC7A5 H19 OSER1 CDC20 MEST DPYSL3 MN1 FOXM1 ARID5B DLGAP5 DLL1 SGK3 HHAT CHEK1 FST CRIPTO SPARC KIF1A CGN PRSS8 ETV5 CDT1 EDN1 MDK
CRABP2 SPINT2 IGFBP5 LAMC1 MLF2 KIF20A ATF3 MCM10 SPRY2 COL18A1 PTPN13 COL12A1 EDNRB FANCA ITM2C RGS2 FGFR3 RASL11B GATA2 JAG1 TRIB3 ZBTB16 KIF14 EXO1 SPRY1
MCM5 CBX2 ACTA2 PAX6 COL2A1 PLPP3 ERBB3 BAMBI POLR2D SERPINE1 LRP2 HMMR RORA PMEL EEF1A2 BUB1B IL6 AJUBA ALDH1A3 PHLDA1 NID2 RND3 SOX4 PRICKLE1 EOMES
SLC7A3 FOXC1 DUSP12 PDPK1 MMP9 LPAR1 COL4A2 TIMP3 ADGRV1 UHRF1 ANXA1 ANLN NFATC2 NR2F2 NES PCDH7 MAD2L1 RET CCND2 KLF2 COBL CA2 ANXA3
